negative regulation of actin filament severing
Rattus norvegicus, Gene Ontology annotations

Any process that stops, prevents or reduces the frequency, rate or extent of actin filament severing.

Identifier: GO:1903919
Synonyms: down regulation of actin filament severing; down regulation of F-actin severing; down-regulation of actin filament severing; down-regulation of F-actin severing; downregulation of actin filament severing; downregulation of F-actin severing
Parent terms: is a negative regulation of cellular process; is a regulation of actin filament severing
Regulates: negatively regulates actin filament severing
Aspect: biological process
Evidence codes: ISO sequence orthology

Genes annotated directly (2):
- Myh9 (myosin, heavy chain 9): involved in, ISO
- Csrp3 (cysteine and glycine rich protein 3): acts upstream of or within, ISO
